Organism: Escherichia coli K-12
Source: Gene Ontology annotations
Aspect: molecular function
Evidence codes: IBA biological aspect of ancestor; IDA direct assay; IEA electronic annotation; NAS non-traceable author statement

Genes annotated directly (5):
- csdA (cysteine sulfinate desulfinase): enables, IDA PMID:11290749
- mnmA (tRNA-specific 2-thiouridylase): enables, IDA PMID:12549933; IEA; IBA
- thiI (tRNA uridine 4-sulfurtransferase): enables, IDA PMID:10753862; IEA; IBA
- ttcA (tRNA cytosine(32) 2-sulfurtransferase TtcA): enables, IDA PMID:24914049; IBA; IEA
- ynjE: enables, IDA PMID:19798741; IEA; IBA

Genes annotated directly: enables, IEA (5):
- fdhD
- lipA (lipoyl synthase)
- sseA
- thiG
- tusD

Complexes and other annotated entities (4):
- tRNA-specific 2-thiouridylase tusE-mnmA complex: enables, IDA PMID:12549933
- TusBCDE complex: enables, IDA PMID:16387657
- iscS-thiI sulfurtransferase complex: enables, IDA PMID:10753862
- ThiF-ThiS complex: enables, NAS PMID:9632726

Further genes annotated to more specific terms (9):
- ygaP
- moeB (molybdopterin-synthase adenylyltransferase)
- moaE (molybdopterin synthase catalytic subunit)
- pspE
- bioB (biotin synthase)
- sufS (L-cysteine desulfurase)
- iscS (cysteine desulfurase IscS)
- glpE
- thiF (sulfur carrier protein ThiS adenylyltransferase)

GO term: sulfurtransferase activity
Catalysis of the transfer of sulfur atoms from one compound (donor) to another (acceptor).
Identifier: GO:0016783
Synonyms: sulphurtransferase activity
Parent terms: is a transferase activity, transferring sulphur-containing groups
Child terms with annotated genes: biotin synthase activity (1); thiosulfate-cyanide sulfurtransferase activity (7); 3-mercaptopyruvate sulfurtransferase activity (1); lipoate synthase activity (1); molybdopterin synthase activity (1); cysteine desulfurase activity (3); tRNA-uridine 2-sulfurtransferase activity (1); thiosulfate-thioredoxin sulfurtransferase activity (1); tRNA-uracil-4 sulfurtransferase activity (1); thiazole synthase activity (1)
